primary hyperoxaluria type 2
Danio rerio, Alliance of Genome Resources disease annotations

A primary hyperoxaluria characterized by elevated urinary excretion of oxalate and L-glycerate, recurrent nephrolithiasis and nephrocalcinosis, and end-stage renal disease that has material basis in homozygous or compound heterozygous mutation in the GRHPR gene on chromosome 9p13.2.

Identifier: DOID:0111671
Synonyms: D-glycerate dehydrogenase deficiency; glyceric aciduria; glyoxylate reductase-hydroxypyruvate reductase deficiency; HP2; L-glyceric aciduria; oxalosis 2
Parent terms: is a primary hyperoxaluria
Evidence codes: IEA electronic annotation

Associated genes (2):
- grhpra (glyoxylate and hydroxypyruvate reductase a): implicated via orthology, IEA based on GRHPR (Hsa), Grhpr (Mmu)
- grhprb (glyoxylate and hydroxypyruvate reductase b): implicated via orthology, IEA based on GRHPR (Hsa), Grhpr (Mmu)
